Organism: Homo sapiens
Source: UniBind robust binding sites (part 3 of 6)
Method: ChIP-seq peaks with a well-placed motif match, within 1000 bases of a transcription start site; from most of the collection's experiments

Genes with a site, most supported first, continued:
VGLL4, TIMP4, NR2C2, ANKRD28, AC090948.3, RFTN1, ZNF385D-AS2, C11orf98P3, NR1D2, ENSG00000213877, ENSG00000213872, STT3B, ENSG00000288926, CLASP2, MIR128-2, NBPF21P, ENSG00000230067, MLH1, EPM2AIP1, ACAA1, ACVR2B-AS1, LOC124900557, CTNNB1, TRAK1, SS18L2,
SEC22C, ZNF852, ZKSCAN7, KIAA1143, KIF15, AC104304.3, SETD2, ENSG00000227398, DHX30, MAP4, RPS27P30, ZNF589, CCDC51, TMA7, TREX1, QARS1, AMIGO3, MON1A, MIR5787, GNAI2, LINC03143, IFRD2, TUSC2, CISH, MAPKAPK3,
DCAF1, PCBP4, ABHD14B, ACY1, ENSG00000242797, ENSG00000243696, MUSTN1, DCP1A, ERC2-IT1, CCDC66, DENND6A, DENND6A-DT, LINC00994, PRICKLE2-AS3, MAGI1, LRIG1, TMF1, UBA3, ARL6IP5, SAMMSON, LINC00877, LOC124906345, C3orf38, PROS1, ARL13B,
NSUN3, DHFR2, ARL6, ST3GAL6, ENSG00000239445, LOC124909401, ENSG00000184220, ABRAXAS1P1, SENP7, RPL24, ENSG00000244119, CEP97, NFKBIZ, ENSG00000241754, LINC01990, TAGLN3, ENSG00000244144, SLC9C1, SLC35A5, ATG3, LINC02044, NAA50, AC108693.2, GRAMD1C, ENSG00000288896,
AC092468.1, ENSG00000241397, CFAP91, ENSG00000285585, PARLP1, RABL3, GTF2E1, EAF2, IQCB1, WDR5B, ENSG00000242531, WDR5B-DT, PARP9, DTX3L, SEC22A, OSBPL11, LOC124909426, CFAP100, CFAP100-DT, ENSG00000289641, ENSG00000290035, RPL32P3, CPNE4, MSL2, DBR1,
RBP1, AC110716.1, SLC9A9, PLSCR2, ENSG00000279320, ENSG00000241202, ZIC4, ENSG00000289451, LOC124909496, TM4SF1, WWTR1-AS1, ANKUB1, LINC01214, TSC22D2, SERP1, SIAH2, ENSG00000289005, AADACP1, MBNL1, MBNL1-AS1, ENSG00000242151, ENSG00000240666, STRIT1, PLCH1, LINC02029,
RNA5SP146, VEPH1, GFM1, IL12A-AS1, KPNA4, KRT8P12, BCHE, AC092954.2, MECOM, PRKCI, TNIK, LOC102724479, ENSG00000287899, FNDC3B, ENSG00000225552, AC104640.1, ENSG00000288895, MIR7977, LOC105374235, KCNMB2, GNB4, ACTL6A, CCDC39, DNAJC19, ENSG00000276690,
ENSG00000238837, KLHL6-AS1, ABCC5-AS1, ABCC5, ABCF3, VPS8, SENP2, IGF2BP2-AS1, IGF2BP2, EIF4A2, SNORD2, AC112907.3, RFC4, AC112907.1, RTP1, LOC101929106, MASP1, LOC101929130, IL1RAP, OSTN-AS1, CCDC50, UTS2B, OPA1, EEF1A1P23, ENSG00000232874,
HES1, ENSG00000289385, ENSG00000232065, PAK2, DLG1-AS1, LRCH3, ENSG00000288589, STX18-AS1, CPEB2-DT, FBXL5, ZBED11, ENSG00000288606, LCORL, ENSG00000250039, ENSG00000289201, PI4K2B, SEPSECS, ENSG00000281501, ENSG00000288940, DTHD1, KLHL5, ENSG00000205794, AC095057.3, CHRNA9, RBM47,
APBB2, PHOX2B, PHOX2B-AS1, TMEM33, ENSG00000249771, SHISA3, COMMD8, LOC107986277, DCUN1D4, FIP1L1, ENSG00000282278, LNX1-AS2, LOC100506444, ENSG00000248184, SRD5A3-AS1, EXOC1-AS1, CEP135, ENSG00000283156, SPMAP2L, POLR2B, LINC02380, ADGRL3, EPHA5, MOB1B, MOB1B-AS1,
CXCL3, AC110760.1, RNU2-16P, SCARB2, FAM47E, FAM47E-STBD1, CNOT6L, ANTXR2, PRDM8, PRDM8-AS1, AC067942.4, SCD5, THAP9, THAP9-AS1, COPS4, NKX6-1, WDFY3-AS2, PTPN13, C4orf36, ENSG00000235043, SPARCL1, RPL31P24, HERC3, ENSG00000249152, ATOH1,
PDLIM5, ADH1B, H2AZ1, ENSG00000245322, LINC01217, PPP3CA, PPP3CA-DT, ENSG00000248740, PPA2, GSTCD, INTS12, DKK2, GAR1, GAR1-DT, ENSG00000288913, ELOVL6, ENSG00000251312, CCDC34P1, NEUROG2, ANK2-AS1, MYOZ2, USP53, ARLN, MAD2L1, ENSG00000250938,
TNIP3, BBS12, ENSG00000224786, ENSG00000250322, AC078850.2, JADE1, AC115622.1, PCDH18, ENSG00000288785, RAB33B-AS1, ENSG00000145391, AC112236.2, ENSG00000261268, ELMOD2, ENSG00000248621, AC097658.3, GAB1, SMARCA5, ENSG00000245112, GUSBP5, ENSG00000273621, C4orf51, ZNF827, LINC02507, DCLK2,
LRBA, AC112242.2, TMEM154, ARFIP1, TIGD4, FGA, GUCY1B1, PDGFC, ENSG00000280140, ETFDH, FSTL5, APELA, TMEM192, KLHL2, SAP30, SAP30-DT, FBXO8, CEP44, WDR17, AGA, ENSG00000249460, LINC02363, LINC02436, UFSP2, CFAP96,
TLR3, FLJ38576, AC107050.1, RNU6-173P, PLEKHG4B, AC122719.3, NDUFS6, MRPL36, ADAMTS16, ENSG00000279635, MARCHF6-DT, MARCHF6, RNA5SP179, BASP1, BASP1-AS1, AC106821.2, CDH9, TARS1, ENSG00000249572, AMACR, ENSG00000289791, TTC23L, TTC23L-AS1, RAD1, IL7R,
NADK2, RANBP3L, SLC1A3, LIFR, RICTOR, ENSG00000289699, C6, OXCT1, AC008875.1, ENSG00000177738, HMGCS1, NNT, ENSG00000248092, ENSG00000249203, MRPS30, AC025175.1, ENSG00000287367, CDC20B, MIR449C, AC008937.1, LOC101928505, GAPT, RAB3C, AC034234.1, LINC03152,
ADAMTS6, TRAPPC13, SHLD3, ENSG00000229666, MAP1B, BTF3, ENSG00000272525, LINC01331, RNU6-1330P, HMGCR, AC008897.2, CERT1, POLK, POC5, SV2C, ENSG00000248127, AGGF1, ENSG00000285000, ENSG00000249372, TENT2, THBS4-AS1, AC026726.1, ENSG00000205464, LOC124901020, COX7C,
ENSG00000289462, ENSG00000289184, MIR9-2, MIR3660, AC093281.2, ARRDC3-AS1, ARRDC3, AC026780.2, AC026408.1, NR2F1, SPATA9, AC099509.2, LIX1, LINC01846, SLCO4C1, ARL14EPL, SEMA6A, SEMA6A-AS2, TNFAIP8, HSD17B4, RPL21P58, AC114284.1, AC113398.2, AC109464.1, CTXN3,
LYRM7, ENSG00000288758, CAMLG, BRD8, KIF20A, CDC25C, ENSG00000289155, HSPA9, CTNNA1, DNAJC18, PFDN1, AC008438.2, HARS2, HARS1, VTRNA1-1, ENSG00000292256, PCDHA2, PCDHA4, PCDHB3, PCDHGC4, DIAPH1, ENSG00000287726, NR3C1, ENSG00000285605, LARS1,
PPP2R2B, JAKMIP2-AS1, AC116312.1, RPS14, CLMAT3, AC026688.2, LARP1, CYFIP2, RNU6-390P, RNF145, TTC1, C1QTNF2, PTTG1, ENSG00000253660, ENSG00000279739, ENSG00000253978, ENSG00000253966, NPM1, LOC105377724, LOC105377727, ERGIC1, ATP6V0E1, CPEB4, AC011333.1, CPLX2,
KIAA1191, NOP16, HIGD2A, MXD3, PRR7, ENSG00000246334, RN7SKP70, MRNIP, MRNIP-DT, MGAT1, AC008443.9, AL357054.4, FOXQ1, MYLK4, MIR4645, SERPINB6, ENSG00000271361, ENSG00000288612, TUBB2B, ENSG00000288840, TGILR, RPS25P7, ECI2, AL136309.4, RNA5SP202,
AL139095.5, MIR5689HG, SMIM13, LINC02530, PHACTR1, ENSG00000237786, RANBP9, JARID2, FAM8A1, ENSG00000286885, NUP153, RNU6-263P, LINC00581, SOX4, NRSN1, KIAA0319, RIPOR2, H4C2, H2BC5, ENSG00000289117, ENSG00000291338, H2BC6, H4C4, H1-3, H2BC9,
BTN2A2, BTN3A1, ABT1, LINC00240, ENSG00000287966, H2BC11, H2BC12, MIR3143, H2AC12, H2BC13, H2AC13, ENSG00000217862, H2AC15, H3C11, OR2W4P, ZNF165, AL121944.1, ZKSCAN8, ZSCAN26, ENSG00000276302, ENSG00000289467, ZKSCAN3, ZSCAN12, ZSCAN23, ATAT1,
DDR1, ITPR3, TAF11, TEAD3, FKBP5, MAPK13, BRPF3, STK38, SRSF3, PI16, RNF8, ENSG00000231276, DAAM2-AS1, LOC105379699, LINC01276, CCND3, BICRAL, MRPL2, KLC4, PTK7, ENSG00000272170, TTBK1, ABCC10, MYMX, HSP90AB1,
SLC35B2, ADGRF1, EFHC1, PAQR8, CILK1, GCLC, LINC01564, LRRC1-DT, AL033384.2, ENSG00000146147, LGSN, PHF3, EYS, ENSG00000230910, LMBRD1, FAM135A, LINC00472, ENSG00000218483, IRAK1BP1, AL132875.2, BCKDHB, ENSG00000181705, AL359693.1, SNORD50B, RNU4-72P,
ANKRD6, ENSG00000237027, EPHA7, NDUFAF4, MMS22L, COQ3, PNISR, ENSG00000228506, ENSG00000228082, HACE1, ENSG00000271099, SEC63, ENSG00000272476, NR2E1, SESN1, RNU6-653P, CEP57L1, ENSG00000287268, AMD1, TRAF3IP2, FYN, LINC02541, DSE, TSPYL4, TSPYL1,
RSPH4A, TBC1D32, PKIB, ENSG00000285941, TPD52L1, NCOA7, RNF146, ECHDC1, ENSG00000289190, AL583803.1, ENSG00000280155, TBPL1, LOC128092253, AL445190.1, AHI1, AHI1-DT, OLIG3, LOC124900217, LINC01625, VTA1, NMBR, ENSG00000229017, PLAGL1, SF3B5, UTRN,
ENSG00000288551, ENSG00000289851, ENSG00000236591, LATS1, LOC645967, DCPH1, RMND1, RNU6-813P, SYNE1, MTRF1L, RGS17, IPCEF1, AL031773.1, SERAC1, GTF2H5, DYNLT1, ACAT2, SOD2-OT1, SOD2, PACRG-AS2, ENSG00000287594, PSMB1, TBP, SUN1, GET4,
AC092428.1, RADIL, ACTB, FSCN1, RNF216-IT1, RPA3, RPL23AP51, THSD7A, AC011891.2, DGKB, AGMO, AC006482.1, SNX13, ENSG00000279048, TMEM196, MACC1-AS1, ENSG00000290069, SP4, RAPGEF5, IGF2BP3, TRA2A, FAM221A, AC006026.3, PALS2, CYCS,
ENSG00000289053, CBX3, HNRNPA2B1, LINC02981, HOXA10, HOXA10-HOXA9, PLEKHA8, KBTBD2, RP9, FLJ20712, SEPTIN7, MARK2P7, EEPD1, ANLN, MATCAP2, RPS17P13, SFRP4, POU6F2, YAE1-DT, YAE1, AC004837.2, INHBA, ENSG00000290065, YKT6, NUDCD3,
PPIA, MIR4657, HMGN1P19, LINC02902, ABCA13, ZPBP, ENSG00000287521, IKZF1, AC006478.1, LANCL2, ENSG00000223475, ENSG00000227910, ENSG00000287588, ZNF92, CRCP, ENSG00000290090, EIF4H, GTF2I, CCL26, RNU6-863P, TMEM60, MAGI2-AS3, GNAI1, ENSG00000230617, DMTF1,
RUNDC3B, SRI, STEAP2, CDK14, TMBIM7P, COL1A2-AS1, PON2, LOC107986822, BRI3, TAF6, CNPY4, ZCWPW1, MEPCE, LRCH4, FBXO24, GNB2, SERPINE1, NAT16, SH2B2, PRKRIP1, LRRC17, ENSG00000242154, ATXN7L1, CCDC71L, PRKAR2B,
DNAJB9, THAP5, ENSG00000287011, SAMTOR, GPR85, FOXP2, ENSG00000226962, ST7-OT4, ENSG00000275359, ENSG00000277583, TSPAN12, ING3, CPED1, AASS, IQUB, GRM8, RBM28, RNU7-27P, HILPDA, HILPDA-AS1, ENSG00000273184, SMO, AC078846.1, UBE2H, LINC-PINT,
ENSG00000273297, WDR91, NUP205, PTN, HIPK2, CASP2, ENSG00000231840, ENSG00000176510, TCAF1, TPK1, CUL1, RNY1, GHET1, ZNF212, ZNF862, ENSG00000289052, AGAP3, WDR86, WDR86-AS1, ENSG00000218672, EN2-DT, RBM33-DT, AC009403.2, AC010941.1, AC087269.3,
MIR124-1HG, MIR124-1, LOC100420053, MTMR9, AF131216.4, FDFT1, AC069185.1, CTSB, TRMT9B, LOC100419761, PSD3, CSGALNACT1-AS1, CSGALNACT1, GFRA2, HR, LOXL2, STC1, CLU, MIR3622B, MIR3622A, ELP3, EXTL3, DUSP4, ENSG00000285601, AC084262.1,
SARAF, AC044849.1, RBPMS-AS1, LOC128092250, ENSG00000247134, ENSG00000253181, PLPP5, IDO1, ZMAT4, SFRP1, GOLGA7, KAT6A, SPIDR, SNAI2, ENSG00000288761, SNTG1, LOC105375840, TMEM68, TGS1, RPS20, SNORD54, ENSG00000253603, AC068389.1, CHD7, ENSG00000254119,
ENSG00000270673, AC018953.2, AC069133.1, MIR124-2HG, MTFR1, ENSG00000253623, PPP1R42, CSPP1, PREX2, SULF1, ENSG00000254557, RDH10-AS1, STAU2-AS1, JPH1, ZFHX4, PKIA-AS1, PKIA, AC009812.1, RALYL, E2F5, PSKH2, PARAIL, DECR1, NDUFAF6, PLEKHF2,
UQCRB-AS1, OSR2, RNF19A, ZNF706, RRM2B, UBR5, LOC101927245, AZIN1, ENSG00000253320, ENSG00000289653, CTHRC1, OXR1, AP000428.2, AC022360.2, AC064802.1, TRPS1, EXT1, AC037486.1, AC016405.2, DERL1, FBXO32, TYW2, NDUFB9, TATDN1, CASC11,
ENSG00000278324, MIR1206, ENSG00000254275, CHRAC1, AGO2, ENSG00000253266, PLEC, DGAT1, SLC52A2, CATSPERQ, ENSG00000271698, RPL12P25, AL137071.1, GLIS3, PLGRKT, RANBP6, LOC105375971, AL161449.2, MPDZ, AL162386.2, ACER2, AL591222.1, MLLT3, MIR31HG, ENSG00000279670,
LINC01239, AL451123.2, C9orf72, LINGO2, AL162388.2, TOPORS, TZMP1, ENSG00000288684, APTX, DNAJA1, NOL6, UBE2R2, UBE2R2-AS1, UBAP2, RN7SKP114, ENSG00000288949, UBAP1, DCTN3, VCP, UNC13B, RUSC2, TMEM8B, HINT2, RECK, ZCCHC7,
LOC105376034, ENSG00000236156, PABIR1, ZFAND5, ENSG00000288865, LOC101927234, TMC1, PCSK5, PSAT1, TLE4, UBQLN1, UBQLN1-AS1, KIF27, HNRNPK, AGTPBP1, PCNPP2, AL772202.1, SHC3, CKS2, MIR3153, LINC03062, LINC01508, DIRAS2, AL158071.4, CENPP,
NOL8, ALOX15P2, MIRLET7A1HG, AL161729.1, AL161729.4, ENSG00000229345, ERCC6L2-AS1, ERCC6L2, CDC14B, PTCSC2, TRMO, AL499604.1, SEC61B, ALG2, MSANTD3, BAAT, PGAP4, SMC2, OR13C2, OR13C1P, ENSG00000234323, RAD23B, PALM2AKAP2, ENSG00000259953, INIP,
ZFP37, ENSG00000274919, FBXW2, B3GALT9, CUTALP, DAB2IP, ENSG00000286718, MIR601, LHX2-AS1, RPL35, ARPC5L, AL589923.1, TOR2A, PIP5KL1, ENSG00000234705, LRRC8A, KYAT1, ENSG00000204055, ABL1, FIBCD1, FAM78A, TTF1, GTF3C5, LOC105376306, SLC2A6,
RXRA, AL592301.1, TMEM141, ENSG00000272896, EHMT1, ARRDC1-AS1, MT-ND3, MT-ND4, MT-TG, MT-TR, MT-ND4L, ARSD, TBL1X, CLCN4, TMSB4X, GPM6B, ASB9, CLTRN, ENSG00000285602, CA5BP1, SCML2, CDKL5, SAT1, SAT1-DT, LOC127933115,
PDK3, POLA1, AC112495.1, XK, DYNLT3, ENSG00000289068, USP9X, MAOA, NDP, KDM6A, ENSG00000215286, ZNF674-AS1, ZNF674, TBC1D25, GRIPAP1, ENSG00000286181, ENSG00000290184, SHROOM4, MAGED1, HUWE1, ENSG00000227486, LINC01278, ZC4H2, EDA2R, OPHN1,
EDA, SLC7A3, TAF1, PBDC1, MIR325HG, SH3BGRL, HMGN5, HDX, SATL1, RPL7P55, CSTF2, GLA, HNRNPH2, ZMAT1, ENSG00000223546, TCEAL8, TCEAL9, LL0XNC01-250H12.3, TCEAL1, TMSB15B, ENSG00000231728, ENSG00000288597, ZCCHC18, SLC25A53, FAM199X,
TBC1D8B, CLDN2, NXT2, CRIPTO3, DCX, LHFPL1, AMOT, LRCH2, SOWAHD, RPL39, UPF3B, C1GALT1C1, MEMO1P4, APLN, SLC25A14, MBNL3, MIR106AHG, SLC9A6, MAP7D3, ENSG00000291054, SLITRK4, L29074.1, EOLA1, ENSG00000241489, EOLA1-DT,
ENSG00000063587, FAM3A, SPRY3, TMLHE, ZFY, FAM87B, ENSG00000290784, AL645608.1, ACAP3, CCNL2, MRPL20-AS1, ANKRD65, TMEM278, GNB1-DT, ARHGEF16, TPRG1L, AL513320.1, LRRC47, KCNAB2, NPHP4, ACOT7, AL031848.2, ESPN, AL031848.1, ENSG00000228750,
PARK7, ENSG00000238290, RNU6-304P, ENSG00000232663, CA6, TMEM201, ENSG00000271264, LZIC, NMNAT1, AL357140.2, RPL21P21, ENSG00000264881, RNU6-37P, PGD, ANGPTL7, CLCN6, KIAA2013, AADACL3, CFAP107, ENSG00000289380, DDI2, UQCRHL, SRARP, FAM131C, SPATA21,
RNU1-1, AL137802.2, NBPF1, AL137798.1, BX284668.6, ENSG00000290122, PADI2, RCC2-AS1, RCC2, ENSG00000290096, ARHGEF10L, KLHDC7A, EMC1, MRTO4, ENSG00000226396, DDOST, SH2D5, AL663074.1, MIR1256, ENSG00000236936, ENSG00000236216, HSPG2, CDC42, ENSG00000234397, C1QB,
EPHB2, AL512444.1, MIR3115, ZNF436, ZNF436-AS1, ASAP3, E2F2, LYPLA2, GALE, ENSG00000229106, MYOM3, GRHL3, ENSG00000232298, RCAN3, RNU6-1208P, TMEM50A, ENSG00000259984, AL606491.1, MAN1C1, MTFR1L, AL020996.1, AUNIP, AL512408.1, PIGV, NUDC,
TENT5B, SLC9A1, ENSG00000224311, ENSG00000243659, MAP3K6, GPR3, WASF2, LOC105376892, IFI6, FAM76A, AL020997.5, ENSG00000289576, SESN2, RAB42, ENSG00000229388, AL009181.1, SRSF4, PTPRU, AL137027.1, ENSG00000237329, NKAIN1, AL451070.1, AL136115.1, AL136115.3, TXLNA,
CCDC28B, LCK, TSSK3, FAM229A, TMEM54, AK2, AZIN2, AL662907.3, AL513327.3, PHC2, RNA5SP42, MIR552, GPR199P, C1orf216, TEKT2, LOC100128093, MNMIP1, EVA1B, STK40, MRPS15, MANEAL, INPP5B, ENSG00000212541, ENSG00000284623, ENSG00000238063,
GJA9, ENSG00000274944, RNA5SP44, MACF1, PPIEL, RNU7-121P, PPIE, TRIT1, MFSD2A, CAP1, PPT1, TMCO2, EXO5, ENSG00000238287, ENSG00000287743, CITED4, LOC100418723, HIVEP3, FOXJ3, AC096540.1, RIMKLA, CCDC30, YBX1, ENSG00000285728, P3H1,
C1orf50, ENSG00000283580, ENSG00000237090, ATP6V0CP4, AC099795.1, ST3GAL3, MIR6079, DPH2, ENSG00000227163, ERI3, RNF220, MIR5584, PLK3, PTCH2, ENSG00000226499, EIF2B3, HPDL, PPIAP36, ENSG00000227857, RAD54L, MKNK1, MOB3C, ATPAF1, NENFP1, CYP4A44P,
TAL1, ENSG00000290466, BEND5, ELAVL4, LINC02808, ENSG00000225671, FAF1, ENSG00000290102, TTC39A, RNU6-1281P, SLC25A6P3, GAPDHP51, ENSG00000230604, NRDC, ENSG00000224680, ORC1, PRPF38A, GPX7, COA7, ZYG11B, ECHDC2, ENSG00000230953, AL355483.2, LRP8, ENSG00000225675,
YIPF1, TCEANC2, MIR4781, MRPL37, CYB5R5, SSBP3, PARS2, DHCR24, ENSG00000233203, AC096536.2, AL603840.1, C8A, DAB1-AS1, OMA1, AL035411.3, ENSG00000237352, AL592431.2, HSD52, AL035416.1, LINC01748, NFIA-AS2, ENSG00000236646, ATG4C, LINC01739, AL162400.3,
LOC441887, ENSG00000286429, RNU7-123P, ROR1, ROR1-AS1, CACHD1, JAK1, ENSG00000288804, DNAJC6, ENSG00000290094, ENSG00000248458, DYNLT5, SLC35D1, IL23R, ELOCP18, LINC01707, LINC01758, LRRC7, ENSG00000223479, AL591463.1, CRYZ, TYW3, AC099786.1, ENSG00000224149, ACADM,
ENSG00000230863, ST6GALNAC3, MIR7156, AL035409.1, PIGK, ENSG00000289212, AK5, ENSG00000233099, RNU7-8P, ZZZ3, NEXN-AS1, RNA5SP23, AL353651.1, ENSG00000277670, ENSG00000227062, LINC01781, AC117944.1, AL035706.1, TTLL7, RPF1, LPAR3, BCL10, ENSG00000223653, AL360219.1, RPL7L1P22,
CLCA2, LOC105378831, AL121989.1, ENSG00000279778, GTF2B, KYAT3, RBMXL1, GBP3, GBP5, LRRC8C, LRRC8C-DT, ENSG00000271949, LRRC8D, ENSG00000272931, LINC02609, LINC02788, RPL5P6, CDC7, ENSG00000241318, RN7SL653P, ENSG00000225505, SNORA66, ENSG00000225297, BCAR3, SLC44A3,
ENSG00000235501, LOC105379825, AL445218.1, LINC01787, RN7SL831P, PTBP2, DPYD-AS2, DPYD, LINC01776, PLPPR5, PLPPR5-AS1, LINC01708, PALMD, AGL, RNU6-1318P, DBT, ENSG00000230287, EXTL2, SLC30A7, AC104506.1, LOC101928334, S1PR1, ENSG00000225938, AC099567.1, PRMT6,
VAV3, EEIG2, HENMT1, AL160171.1, SPATA42, GPSM2, SARS1, SORT1, ENSG00000206832, GSTM2, STRIP1, ALX3, RBM15, RBM15-AS1, LAMTOR5, LAMTOR5-AS1, KCNA2, ENSG00000237415, LRIF1, AL360270.3, ENSG00000225672, CEPT1, DRAM2, CHIA, CIMAP3,
ENSG00000234020, ENSG00000227179, KCND3-IT1, WNT2B, CAPZA1, PPM1J, ENSG00000261595, ENSG00000224167, MTND5P20, PHTF1, BCAS2, ENSG00000233730, NGF, ENSG00000232185, ENSG00000214204, ATP1A1, AL390066.1, IGSF3, LINC02868, TRIM45, AL358072.1, LOC124900444, TBX15, WARS2, GAPDHP74,
REG4, RNVU1-14, AC245014.3, PDZK1, CD160, LIX1L, AC243547.2, HJV, ENSG00000287978, ENSG00000283342, FMO5, CHD1L, RNU1-155P, OTUD7B, PLEKHO1, C1orf54, MRPS21, RPRD2, MCL1, LOC107985203, RNU6-1309P, ARNT, SETDB1, AL590133.1, VPS72,
ZNF687, ZNF687-AS1, AL391069.1, POGZ, AL589765.1, RIIAD1, MRPL9, OAZ3, AL450992.2, S100A10, AL450992.1, FLG-AS1, FLG, SPRR3, SPRR2A, LELP1, S100A6, BX470102.2, GATAD2B, LOC101928059, CRTC2, SLC39A1, AL358472.4, CREB3L4, JTB,
JTB-DT, RAB13, ENSG00000285641, UBAP2L, LOC124904806, RNU6-239P, IL6R, MIR4258, ADAM15, MUC1, THBS3, MTX1, RNU6-1297P, ENSG00000223503, GON4L, LOC124904686, RIT1, ARHGEF2, MEX3A, SLC25A44, TMEM79, SMG5, TSACC, CCT3, MEF2D,
ENSG00000289593, GPATCH4, NES, CRABP2, HDGF, INSRR, ETV3, FCRL3, LINC01704, AL138899.1, ENSG00000229849, PYDC5, IFI16, AIM2, ENSG00000290105, TAGLN2, ATP1A2, CD84, AL121985.1, USF1, ENSG00000289121, ENSG00000228917, NDUFS2, MIR5187, ENSG00000289141,
RPL31P11, ENSG00000285636, UHMK1, LOC127814295, RNA5SP62, LOC124904671, RNU6-171P, LMX1A, LRRC52, AL451074.5, TMCO1, LINC01363, CD247, MPZL1, LINC00626, CCDC181, ENSG00000234604, Z99572.1, F5, FIRRM, METTL18, RN7SL269P, ENSG00000232959, MIR3119-2, MIR3119-1,
GORAB, GORAB-AS1, PRRC2C, DNM3-IT1, MIR199A2, ENSG00000230630, C1orf105, PIGC, ENSG00000227177, TNFSF18, TNFSF4, PRDX6-AS1, ENSG00000289426, ANKRD45, ENSG00000285777, ENSG00000270084, ENSG00000237317, MRPS14, KIAA0040, ENSG00000230777, COP1, ENSG00000236021, AL136114.1, ENSG00000276563, ENSG00000273062,
ENSG00000289432, LOC124900432, XPR1, KIAA1614, AL390856.1, RGS8, ENSG00000289732, ARPC5, AL590422.1, RN7SL654P, C1orf21-DT, AL078645.1, HMCN1, PDC-AS1, SLC4A1APP2, BRINP3-DT, AL391645.1, ENSG00000228020, RGS21, RGS2-AS1, RGS2, GLRX2, CDC73, B3GALT2, AL357793.1,
AL513348.1, MIR4735, KCNT2, CFH, ENSG00000289697, CFHR5, ASPM, DENND1B, MIR181A1, MIR181B1, RPL23AP16, NR5A2, AC096677.2, PHLDA3, CSRP1-AS1, NAV1, SHISA4, LOC124900426, RABIF, KLHL12, ENSG00000234775, ENSG00000288925, FMOD, ENSG00000229652, ENSG00000236035,
SNRPE, AL592146.2, ENSG00000226330, MDM4, ENSG00000236779, AL161793.1, RNA5SP75, AC096675.1, NUAK2, KLHDC8A, SLC60A1, ENSG00000236942, SLC41A1, ENSG00000286619, AL713965.1, RAB7B, MAPKAPK2, C1orf116, YOD1, AL445493.3, CD55, CD46, ENSG00000234219, AL590138.1, LINC01774,
SYT14, HHAT, AL034351.3, KCNH1, RCOR3, RD3, AC105275.1, LPGAT1, LPGAT1-AS1, MIR3122, LOC105372906, AC092803.2, ENSG00000228067, FLVCR1, FLVCR1-DT, AL592402.1, AC011700.1, AL358452.1, USH2A, GPATCH2, SPATA17, AL355526.1, ENSG00000223375, AC096642.2, BPNT1,
SNORA36B, MIR664A, RN7SL464P, C1orf115, MTARC2, MTARC1, ENSG00000286231, LINC02817, TAF1A, TAF1A-AS1, AL592148.3, BROX, AIDA, AL929091.1, TP53BP2, ENSG00000288999, RN7SKP49, DEGS1, ENSG00000221406, ENSG00000286719, PYCR2, ENSG00000255835, STUM, AL353689.3, TRIM11-AS1,
H2AC25, H2BC26, MIR4666A, H2BC27P, RNF187, ENSG00000279306, LOC124900442, ENSG00000282111, LINC02815, ENSG00000288862, AL160004.1, ABCB10, RPS24P4, COG2, AGT, RNA5SP79, C1orf198, ENSG00000223393, TTC13, ARV1, TRIM67-AS1, EGLN1, TSNAX, TSNAX-DT, TSNAX-DISC1,
ENSG00000287856, ENSG00000274121, AL353052.2, SIPA1L2, MAP10, NTPCR, KCNK1, ENSG00000289305, RPS15P2, AL355472.2, COA6, COA6-AS1, LINC01354, ENSG00000288760, AL161640.3, AL161640.1, ENSG00000289057, IRF2BP2, ENSG00000228044, LINC02961, RBM34, ENSG00000289114, GNG4, ENSG00000229291, RNU2-70P,
EDARADD, AL359921.2, RPL35P1, AL359259.1, CHRM3-AS2, FMN2, GREM2, KMO, OPN3, CHML, AL133390.1, MAP1LC3C, ENSG00000272865, LINC02774, ZBTB18, AL590483.1, SPMIP3, ADSS2, CYCSP5, AL451007.2, C1orf202, DRC8, ENSG00000272195, ENSG00000290683, VN1R5,
LOC105373273, GCSAML, ZMYND11, WDR37, AL139280.2, ENSG00000229672, LINC02639, LOC107984195, ENSG00000233117, LINC00703, AKR1E2, LOC124900291, AKR1C4, ENSG00000291045, LOC105376381, TASOR2, GDI2, ENSG00000285743, ENSG00000238266, LINC00706, ENSG00000285845, LOC105376387, ITIH2, KIN, ATP5F1C,
ENSG00000271251, ENSG00000270111, ENSG00000289328, AL136369.2, AL162408.1, RN7SL198P, AL353586.1, RNA5SP300, OPTN, CCDC3, ENSG00000289266, PHYH, SEPHS1, ENSG00000289585, PRPF18, ENSG00000234091, NUTF2P5, ENSG00000229751, FAM107B, OLAH, RPP38, RPP38-DT, NMT2, MINDY3, VIM,
ENSG00000229190, ENSG00000234813, MALRD1, MALRD1-AS1, AC069549.2, MIR1915HG, MLLT10, EBLN1, AL157831.2, AL158211.2, AL158211.4, LOC124902392, PTF1A, C10orf67-AS1, C10orf67, ENSG00000289188, RNA5SP305, ENSG00000228667, PRTFDC1, AL512598.1, THNSL1, ENKUR, RNU6-632P, MYO3A, RNU6-490P,
ANKRD26, MASTL, YME1L1, RAB18, MIR938, ENSG00000241621, ENSG00000235679, LYZL2, AL359532.1, ENSG00000231855, ENSG00000237797, HMGB1P7, ENSG00000234811, ENSG00000233190, CCDC7, ENSG00000286409, AL353600.1, AL353600.2, ENSG00000226412, MIR3611, CUL2, ENSG00000271335, ZNF248, ENSG00000236514, ZNF25,
ZNF25-DT, BMS1, LINC02633, ENSG00000226808, EIF2AP4, CEP164P1, ZFAND4, GPRIN2, FRMPD2, ENSG00000279822, AC060234.3, C10orf53, A1CF, LOC102724719, CSTF2T, LOC105378305, PCDH15, MIR3924, CISD1, AC026391.1, SLC16A9, CCDC6, LINC01553, LINC00845, ENSG00000289834,
ARID5B, EGR2, ENSG00000270421, ENSG00000270352, LOC105378333, RPL21P92, RNU6-523P, MYPN, RN7SKP202, RUFY2, AL359844.1, VPS26A, LOC101928994, NEUROG3, LOC101929021, TYSND1, ENSG00000232142, EIF4EBP2, PALD1, SGPL1, ENSG00000289738, UNC5B, UNC5B-AS1, SLC29A3, ENSG00000279406,
RNU7-38P, AC091769.2, CFAP70, ADK, AP3M1, AC018511.5, ZNF503-AS1, AC010997.5, ENSG00000278992, KCNMA1, AC010163.1, ENSG00000228683, ZCCHC24, DYDC1, CCSER2, LINC01520, GRID1-AS2, RNA5SP322, BMPR1A, AGAP11, AL138767.2, ENSG00000234192, AL138767.1, PAPSS2, RN7SL78P,
CFL1P1, ENSG00000289952, ANKRD22, STAMBPL1, FAS, ACTA2, ENSG00000275693, CH25H, LIPA, IFIT5, PANK1, PANK1-AS1, ENSG00000280560, LINC01375, RN7SKP143, AL365434.1, ENSG00000224851, HECTD2-AS1, TNKS2, TNKS2-DT, FGFBP3, ENSG00000252993, RNY3P12, ENSG00000232805, CEP55,
FRA10AC1, LGI1, SORBS1, CC2D2B, MIR3157, PIK3AP1, LOC112268065, ARHGAP19-SLIT1, FRAT2, ENSG00000225850, R3HCC1L, HPSE2, ENTPD7, AL133353.1, DNMBP-AS1, LZTS2, KAZALD1-DT, KAZALD1, OGA, KCNIP2-AS1, C10orf95-AS1, TRIM8, SH3PXD2A-AS1, STN1, SLK,
ENSG00000289744, LOC102724351, COL17A1, SFR1, GSTO2, MIR4482, ENSG00000228261, LINC01435, LINC02661, MXI1, AL360182.2, PDCD4, ENSG00000203497, AL158163.2, RPS6P15, MIR4295, AL139120.1, ENSG00000233547, LOC107984270, MIR4483, ENSG00000288933, NHLRC2, DCLRE1A, CCDC186, MIR2110,
VWA2, ENSG00000279796, ATRNL1, GFRA1, RNU6-1090P, ENO4, EMX2, AL356419.1, LINC02674, AL513324.1, FAM204A, AL139407.1, LOC124900296, EIF3A, ENSG00000289126, PRDX3, GRK5-AS1, BAG3, ENSG00000282413, LINC02930, AL391425.1, WDR11, WDR11-DT, ENSG00000227307, AC025947.1,
RNU6-728P, PLEKHA1, HTRA1, HMX3, BUB3, ENSG00000227586, AL731577.2, AL731577.1, AL731571.1, CTBP2, EDRF1, AL158835.2, FANK1, LINC00601, NPS, FOXI2, ENSG00000279725, PTPRE, AL354950.1, C10orf143, BNIP3, AL451069.2, ENSG00000277290, ENSG00000289568, ENSG00000255533,
IFITM3, TALDO1, ENSG00000287935, ENSG00000230980, ENSG00000230080, IGF2, AC132217.2, CD81, CD81-AS1, ENSG00000276015, KCNQ1OT1, KCNQ1-AS1, NAP1L4, AC108448.1, ART5, ENSG00000224555, OR52B4, OR51E2, OR51C1, MMP26, ENSG00000231070, OR51T1, OR52A1, OR51V1, AC104389.2,
ENSG00000221031, ENSG00000285498, HBB, OR51M1, OR51I2, OR52N2, CAVIN3, SMPD1, TPP1, AC091564.6, MRPL17, ZNF214, NLRP14, AC107884.2, PPFIBP2, OVCH2, AC104237.1, ENSG00000290809, OR5P1P, TUB, STK33, SNORA3B, RNA5SP330, DENND5A, IPO7,
ZNF143-AS1, WEE1, LOC124902827, ENSG00000289518, LOC101928008, AC100763.1, SBF2, ENSG00000254554, MIR4485, LYVE1, IRAG1-AS1, CTR9, ENSG00000254957, MIR8070, DKK3, LINC02547, PARVA, AC009806.1, AC013549.3, BMAL1, ENSG00000290083, ENSG00000255401, ENSG00000240454, ENSG00000255075, RRAS2

Transcription factor: SOX2 (SRY-box transcription factor 2)
